GO term: ribonucleoprotein complex localization
Species: Rattus norvegicus
Database: Gene Ontology annotations
Description: Any process in which a ribonucleoprotein complex is transported to, or maintained in, a specific location within a cell.
Identifier: GO:0071166
Synonyms: cellular ribonucleoprotein complex localization; establishment and maintenance of ribonucleoprotein complex localization; ribonucleoprotein complex localisation; RNP localization
Parent terms: is a cellular localization
Aspect: biological process
Evidence codes: IEA electronic annotation; ISO sequence orthology

Genes annotated directly (1):
- Prpf31 (pre-mRNA processing factor 31): involved in, IEA; ISO
